microRNA set: 23229173
Species: Rattus norvegicus
Database: miEAA, miRBase Pubmed precursor

microRNAs (1):
- rno-mir-1199
